transcription factor activity, RNA polymerase II core promoter proximal region sequence-specific binding (GO:0000982)
Drosophila melanogaster, FlyEnrichr library GO Molecular Function 2018

Set type: genes annotated to a Gene Ontology molecular function

Genes (133):
- gcm2 (gcm2)
- Sry-delta (Serendipity delta)
- GATAd (GATAd)
- tsh (teashirt)
- oc (ocelliless)
- vri (vrille)
- E(spl)mbeta-HLH (Enhancer of split mbeta, helix-loop-helix)
- foxo (forkhead box, sub-group O)
- Dif (Dorsal-related immunity factor)
- CG12769 (uncharacterized protein)
- bs (blistered)
- CG12071 (uncharacterized protein)
- abd-A (abdominal A)
- Adf1 (Adh transcription factor 1)
- Camta (Calmodulin-binding transcription activator)
- sc (scute)
- dmrt93B (doublesex-Mab related 93B)
- dsx (doublesex)
- CG31224 (uncharacterized protein)
- CG1024 (uncharacterized protein)
- akirin (akirin)
- E(spl)m3-HLH (Enhancer of split m3, helix-loop-helix)
- CG9609 (uncharacterized protein)
- E(spl)m5-HLH (Enhancer of split m5, helix-loop-helix)
- Hand (hand)
- CHES-1-like (Checkpoint suppressor 1-like)
- dl (dorsal)
- Gsc (Goosecoid)
- sim (single-minded)
- repo (reversed polarity)
- srp (serpent)
- Pph13 (PvuII-PstI homology 13)
- CG7786 (uncharacterized protein)
- CG1965 (uncharacterized protein)
- Rbf2 (Retinoblastoma-family protein 2)
- pnt (pointed)
- Rbf (Retinoblastoma-family protein)
- CG10462 (uncharacterized protein)
- trh (trachealess)
- btn (buttonless)
- CG1233 (uncharacterized protein)
- CG7987 (uncharacterized protein)
- CG32767 (uncharacterized protein)
- hry (hairy)
- kni (knirps)
- Ubx (Ultrabithorax)
- eg (eagle)
- en (engrailed)
- Stat92E (Signal-transducer and activator of transcription protein at 92E)
- pho (pleiohomeotic)
- CG7691 (uncharacterized protein)
- svp (seven up)
- CG3065 (uncharacterized protein)
- CG2129 (uncharacterized protein)
- CG42741 (uncharacterized protein)
- gt (giant)
- E(spl)m7-HLH (Enhancer of split m7, helix-loop-helix)
- ttk (tramtrack)
- kay (kayak)
- stc (shuttle craft)
- dmrt11E (doublesex-Mab related 11E)
- nub (nubbin)
- pros (prospero)
- ci (cubitus interruptus)
- dpn (deadpan)
- Paris (Parkin Interacting Substrate)
- CG11398 (uncharacterized protein)
- CG12299 (uncharacterized protein)
- chn (charlatan)
- CG9932 (uncharacterized protein)
- CG12236 (uncharacterized protein)
- EcR (Ecdysone receptor)
- Blimp-1 (Blimp-1)
- FoxK (Forkhead box K)
- SREBP (Sterol regulatory element binding protein)
- E(spl)mdelta-HLH (Enhancer of split mdelta, helix-loop-helix)
- Kdm4B (Lysine demethylase 4B)
- Hr38 (Hormone receptor-like in 38)
- grn (grain)
- CG4360 (uncharacterized protein)
- GATAe (GATAe)
- Sidpn (similar to Deadpan)
- CG1529 (uncharacterized protein)
- esg (escargot)
- E2f1 (E2F transcription factor 1)
- ush (u-shaped)
- dsf (dissatisfaction)
- Kdm4A (Lysine demethylase 4A)
- Su(H) (Suppressor of Hairless)
- cwo (clockwork orange)
- Mef2 (Myocyte enhancer factor 2)
- sage (salivary gland-expressed bHLH)
- Cf2 (Chorion factor 2)
- Mrtf (Myocardin-related transcription factor)
- Hey (Hairy/E(spl)-related with YRPW motif)
- kn (knot)
- ftz (fushi tarazu)
- tio (tiptop)
- Antp (Antennapedia)
- phol (pleiohomeotic like)
- sens (senseless)
- Atf-2 (Activating transcription factor-2)
- Eip74EF (Ecdysone-induced protein 74EF)
- ftz-f1 (ftz transcription factor 1)
- Max (Max)
- pnr (pannier)
- pdm2 (POU domain protein 2)
- E(spl)m8-HLH (Enhancer of split m8, helix-loop-helix)
- onecut (onecut)
- vis (vismay)
- Bap60 (Brahma associated protein 60kD)
- CG15011 (uncharacterized protein)
- dmrt99B (doublesex-Mab related 99B)
- CG14710 (uncharacterized protein)
- achi (achintya)
- E2f2 (E2F transcription factor 2)
- da (daughterless)
- Ptx1 (Ptx1)
- E(spl)mgamma-HLH (Enhancer of split mgamma, helix-loop-helix)
- CG4374 (uncharacterized protein)
- CG6689 (uncharacterized protein)
- vvl (ventral veins lacking)
- CG43347 (uncharacterized protein)
- CG43689 (uncharacterized protein)
- Atf3 (Activating transcription factor 3)
- Rel (Relish)
- usp (ultraspiracle)
- CG15269 (uncharacterized protein)
- Myb (Myb oncogene-like)
- Ssdp (Sequence-specific single-stranded DNA-binding protein)
- knrl (knirps-like)
- tgo (tango)
- Pdp1 (PAR-domain protein 1)
